Elevated urinary dopamine
Homo sapiens, DisGeNET, all sources

UMLS: C4023099
Class: Finding

Score 0.1 to 0.3 (15):
DBH, DLST, FH, MAX, MDH2, RET, SDHA, SDHB, SDHC, SDHD, VHL, SLC25A11, KIF1B, SDHAF2, TMEM127
